# cyclic-GMP-AMP transmembrane import across plasma membrane

Organism: Rattus norvegicus
Source: Gene Ontology annotations
Aspect: biological process
Evidence codes: IBA biological aspect of ancestor; IEA electronic annotation; ISO sequence orthology; ISS sequence or structural similarity

The directed movement of cyclic-GMP-AMP from outside of a cell, across the plasma membrane and into the cytosol.

Genes annotated directly (7):
- Lrrc8a (leucine rich repeat containing 8 VRAC subunit A): involved in, ISS; IBA; IEA; ISO
- Lrrc8b (leucine rich repeat containing 8 VRAC subunit B): involved in, IBA
- Lrrc8c (leucine rich repeat containing 8 VRAC subunit C): involved in, ISS; IBA; IEA; ISO
- Lrrc8e (leucine rich repeat containing 8 VRAC subunit E): involved in, ISS; IBA; IEA; ISO
- Shoc2 (SHOC2 leucine-rich repeat scaffold protein): involved in, IBA
- Slc19a1 (solute carrier family 19 member 1): involved in, ISO
- Slc46a2 (solute carrier family 46, member 2): involved in, IEA; ISO

Shown not to apply (2):
- Lrrc8d (leucine rich repeat containing 8 VRAC subunit D): involved in, ISS; ISO
- Slc19a1 : involved in, ISO

Identifier: GO:0140361
Parent terms: is a purine ribonucleotide transport; is a adenine nucleotide transport; is a cyclic nucleotide transport; is a import across plasma membrane; is a guanine nucleotide transmembrane transport
